Organism: Mus musculus
Source: MSigDB 2026.2.Mm, Mammalian Phenotype Ontology

Members (8):
- Tgfb2 (transforming growth factor, beta 2)
- Chrd (chordin)
- Mn1 (Mn1 proto-oncogene, transcriptional regulator)
- Tbx1 (T-box 1)
- Cachd1 (cache domain containing 1)
- Twist1 (twist basic helix-loop-helix transcription factor 1)
- Rogdi (rogdi homolog)
- Tcof1 (treacle ribosome biogenesis factor 1)

Gene set: MP_SMALL_TEMPORAL_BONE
reduced size of the large, irregular bone located at the base and side of the skull
Exact source: MP:0004422
